Cell type: Astro_54, allen brain
Species: Homo sapiens
Database: Human Reference Atlas ASCT+B tables
Located in: gray matter of forebrain
Organ: allen brain
References: Siletti, Kimberly et al. 2022. "Transcriptomic diversity of cell types across the adult human brain." bioRxiv. https://doi.org/10.1101/2022.10.12.511898; https://doi.org/10.1101/2022.10.12.511898

Gene markers (4):
- F11-AS1 (F11 antisense RNA 1)
- ETNPPL (ethanolamine-phosphate phospho-lyase)
- GLI3 (GLI family zinc finger 3)
- OBI1-AS1 (OBI1 antisense RNA 1)
